Organism: Caenorhabditis elegans
Source: WormBase phenotype annotations

Genes whose perturbation gives this phenotype (33):
- ascc-1 (K Homology domain-containing protein): (RNAi) WBPaper00031153
- cdl-1 (Histone RNA hairpin-binding protein): (allele) WBPaper00005085
- ceh-51 (Homeobox protein ceh-51): (allele) WBPaper00034727
- cyk-4 (Rac GTPase-activating protein 1): (allele) WBPaper00024189
- efl-1 (E2F/DP family winged-helix DNA-binding domain-containing protein): (RNAi) WBPaper00024215
- egl-18 (Putative transcription factor egl-18): (RNAi) WBPaper00004833
- emb-4 (AAA_12 domain-containing protein;DNA2/NAM7 helicase-like C-terminal domain-containing protein;Intron-binding protein aquarius): (allele) WBPaper00034727
- hda-1 (Histone deacetylase 1): (RNAi) WBPaper00005931
- htz-1 (Histone H2A.V): (RNAi) WBPaper00028549
- hut-1 (UAA transporter): (RNAi) WBPaper00028549
- let-418 (Protein let-418): (RNAi) WBPaper00005931
- lin-35 (Retinoblastoma-like protein homolog lin-35): (RNAi) WBPaper00005931
- lin-36 (Protein lin-36): (RNAi) WBPaper00005931
- lin-37 (uncharacterized protein): (RNAi) WBPaper00005931
- lin-53 (putative histone-binding protein lin-53): (RNAi) WBPaper00005931
- mys-1 (Histone acetyltransferase Tip60 homolog): (RNAi) WBPaper00028549
- nid-1 (Nidogen): (allele) WBPaper00032026
- pash-1 (DRBM domain-containing protein): (allele) WBPaper00041677
- pha-4 (Defective pharyngeal development protein 4): (RNAi) WBPaper00029058
- pop-1 (Protein pop-1): (allele) WBPaper00005116; (RNAi) WBPaper00005116
- pst-1 (Adenosine 3'-phospho 5'-phosphosulfate transporter 1): (allele) WBPaper00035477
- sptf-3 (Specificity protein transcription factor 3): (allele) WBPaper00040151
- sptl-1 (Serine palmitoyltransferase 1): (RNAi) WBPaper00031153
- ssl-1 (Helicase ssl-1): (RNAi) WBPaper00028549
- tam-1 (RING-type domain-containing protein): (RNAi) WBPaper00029058
- tbx-2 (T-box protein 2): (allele) WBPaper00031910
- ubc-18 (Ubiquitin-conjugating enzyme E2 ubc-18): (RNAi) WBPaper00005931
- W10C8.17 (ncRNA): (RNAi) WBPaper00005116
- wht-2 (ABC transporter domain-containing protein): (RNAi) WBPaper00035924
- Y111B2A.35 (ncRNA): (RNAi) WBPaper00028549
- Y111B2A.36 (ncRNA): (RNAi) WBPaper00028549
- zen-4 (Kinesin-like protein): (allele) WBPaper00024189
- ztf-2 (Zinc finger protein ztf-2): (RNAi) WBPaper00027683

Further genes annotated to more specific terms (2):
dyf-7 dex-1

Phenotype: pharynx unattached
The pharynx or pharyngeal muscle does not form a functional connection to the mouth or buccal cavity.
Identifier: WBPhenotype:0001748
Synonyms: Pun
Parent terms: is a pharyngeal development variant
Child terms with annotated genes: pharynx extension defective (1); pharynx ingressed (2)
